# Myc (Myc proto-oncogene, bHLH transcription factor) (part 3 of 7)

Organism: Mus musculus
Source: UniBind robust binding sites
Method: ChIP-seq peaks with a well-placed motif match, within 1000 bases of a transcription start site; from most of the collection's experiments

Genes with a site, most supported first, continued:
Snx2, Malt1, 4930503L19Rik, Stard6, Map3k11, Pcnx3, Neat1, Dpf2, Gm42067, Rtn3, Ttc9c, Eef1g, Osbp, Vps13a, ENSMUSG00000046388, Ccnj, Pi4k2a, R3hcc1l, Sfr1, Casp7, Dclre1a, Nhlrc2, Prdx3, Cacnb2, ENSMUSG00000075525,
Zmynd19, Slc2a6, Crat, Ptpa, Fubp3, Rabgap1, Arl6ip6, Prpf40a, Dnajc10, Nup35, Selenoh, Kif18a, Gpr176, Eif2ak4, Bahd1, Usp50, Tmem87b, Ttl, ENSMUSG00000087151, Atrn, ENSMUSG00000085566, Kif16b, Mybl2, Pigt, Snx21,
Zmynd8, Sulf2, Gyg1, Phc3, Ttc14, Mccc1, Mccc1os, Miso1, Trim2, ENSMUSG00000085956, H2ac18, Gm20634, ENSMUSG00000105610, ENSMUSG00000087610, Rap1a, Lrif1, Lamtor5, Clcc1, Rtca, Sass6, Abcd3, Bcar3, Fam241a, Egf, Gm42567,
Ddah1, Mms22l, Kif24, Nudt2, Plin2, Dennd4c, Atg4c, Oma1, Ndc1, Zfyve9, B4galt2, Gm12841, Atp6v0b, Gpr3, Hmgn2, Pithd1, Ddi2, Casp9, Zfp933, Mthfr, Clcn6, Ski, Dvl1, Ints11, Cptp,
Akap9, 2900005J15Rik, Mrfap1, Rell1, Tbc1d1, Rest, Scarb2, Pole, Pxmp2, Acads, ENSMUSG00000094377, ENSMUSG00000096243, Pebp1, Fbxo21, ENSMUSG00000088085, Erp29, Pheta1, ENSMUSG00000104719, Cfap251, Zcchc8, Sbds, Pop7, 9130604C24Rik, Gpr146, Fbxl18,
Zfp316, N4bp2l2, Gm43129, Podxl, Ubn2, Ndufb2, Gm16272, Retsat, Elmod3, Pcgf1, Zfp239, Erc1, Wnk1, Il17ra, Hdhd5, Lpcat3, ENSMUSG00000055818, Parp11, Tead4, Cdkn1b, H4c16, Myadm, Strn4, Vasp, B9d2,
Zfp74, Kmt2b, Mir3569, Etfb, Etfbl, Zfp719, Pold1, Scaf1, Arrdc4, Mfge8, Rps17, Nup98, Arfip2, ENSMUSG00000089847, Gm45799, Akip1, Smg1, Tmem219, Ate1, Tubgcp3, 4931415C17Rik, Fbxo25, Fgf20, Mtus1, Tmem161a,
Sin3b, Arhgap10, ENSMUSG00000097882, Elmod2, Siah1a, ENSMUSG00000074178, ENSMUSG00000098434, Arl2bp, Nutf2, ENSMUSG00000110586, Nfatc3, Nfat5, Aars1, Tmem231, Mc1r, Afg3l1, Rbm34, Dcun1d5, Zfp266, ENSMUSG00000111856, Rpusd4, Sir2l1, Nectin1, Gm47204, Ubl7,
Cln6, Pdcd7, Rab8b, Tpm1, Gtf2a2, Cox7a2, Atp2c1, ENSMUSG00000025646, Suv39h1, Aifm1, Atp6ap1, Gemin8, Vcpip1, Gm39590, Gm28287, Bend6, Dst, Smim39, Cnnm3, Nab1, Klf7, Mreg, ENSMUSG00000093956, Igfbp2, Aamp,
Cul3, Irs1, Pask, Ppp1r7, D2hgdh, Clasp1, Pik3c2b, Arl8a, Rabgap1l, Creg1, Psen2, Lpgat1, ENSMUSG00000097416, A330023F24Rik, Gm16897, Utrn, Hey2, Hddc2, ENSMUSG00000090708, Hsf2, 4930467K11Rik, Slc29a3, Dna2, Nrbf2, Ccdc6,
Gstt2, Pwwp3a, Abhd17a, Lsm7, Lmnb2, Gadd45b, ENSMUSG00000083808, AU041133, Appl2, Cdk17, Btg1, Ppp1r12a, Phlda1, Rap1b, Gli1, Nab2, Rbms2, Pan2, Ccdc117, Fbxo48, Eldr, Pwwp2a, Slc36a1, Gm45605, Specc1,
Map2k4, Tmem220, Rnf227, Slc2a4, Zfp3, Mettl16, Vps53, Pigs, Rnf135, Myo1d, Dusp14, Pdk2, Igf2bp1, Gm29202, Mllt6, Rpl19, Coa3, Cntd1, Mrpl58, Wbp2, Sec14l1, Sgsh, Slc26a11, Cep131, Id2,
ENSMUSG00000064489, Ralgapa1, ENSMUSG00000046747, ENSMUSG00000092949, Prpf39, Psma3, Srsf5, ENSMUSG00000112880, Smoc1, Gm26571, Acot2, Mlh3, Otub2, Cyp46a1, Zfp839, Cdca4, Sp4, Larp4b, Mtr, ENSMUSG00000113440, ENSMUSG00000104997, H3c3, H2bc3, H2ac5-ps, ENSMUSG00000106595,
Rreb1, Nfil3, ENSMUSG00000021557, ENSMUSG00000114526, Exoc3, Pdcd6, Zfp72, Gm46430, Slf1, 2210408I21Rik, Zswim6, Kctd6, Ube2e1, Kcnk5, Chchd1, ENSMUSG00000097577, Prkcd, Samd4, Mettl3, Homez, Dhrs1, Nop9, Cryl1, Lats2, Gm49361,
ENSMUSG00000097997, ENSMUSG00000098626, Gm37820, Elp3, Dpysl2, Gm5464, Lifr, Brix1, Rad1, Trps1, Mir1907, Dscc1, Trappc9, Gfus, Dgat1, Fbxl6, Slc52a2, Commd5, Rpl8, Zfp647, Tomm22, Tnrc6b, Gm49512, Ttll1, Rpap3,
Racgap1, Gm5475, Sp1, Pcbp2, Crebbp, Adcy9, Ercc4, Crkl, Lztr1, Vps8, St6gal1, BC106179, Tmem44, Tnk2, Slc12a8, Ndufb4, Gsk3b, Cip2a, Dzip3, Pcnp, Chmp2b, Tiam1, A630089N07Rik, Zdhhc14, Fam120b,
Tnfrsf12a, Clcn7, Mapk14, Abhd16a, Csnk2b, Gpank1, Cchcr1, Tcf19, 2310061I04Rik, Gm16279, Slc25a27, Cyp39a1, Mocs1, Yju2, Gm16712, Ralbp1, Arhgef33, Gm10190, Sos1, Thumpd2, Ppm1b, 1110020A21Rik, Rock1, Rbbp8, Gm50069,
Trappc8, Bin1, Dcp2, Dmxl1, Snx24, Tubb6, Pias2, Syvn1, Arl2, Fkbp2, Otub1, Fads3, Lrrc10b, Ak3, Rnls, Hells, Sh3pxd2a, Nacc2, Brd3os, Rapgef1, Sptan1, Gm13427, LOC139307843, Bbln, Eeig1,
Dpm2, Scai, Ccdc148, Psmd14, Cobll1, ENSMUSG00000086881, Ubr3, Slc25a12, Scrn3, Cirsr, Knl1, Ehd4, Mrps5, Ap5s1, Abhd12, Ninl, Mcts2, Commd7, Acss2, Edem2, Plcg1, Acot8, Zswim3, Zswim1, Tpd52l2,
Gm43672, Smc4, Sh3d19, Lmna, Khdc4, Gm43714, Snx27, Dram2, Cept1, Stxbp3, Rwdd3, Ank2, Manba, Rpp25l, Klf4, Txn1, Trim32, Rraga, Tm2d1, ENSMUSG00000088548, Cyb5rl, Mrpl37, Tmem59, Tceanc2, Ttc39a,
Ttc39aos1, ENSMUSG00000028698, Ccdc163, Mutyh, Toe1, Rlf, Cdca8, Airim, Zmym4, Marcksl1, Iqcc, Mecr, Runx3, Asap3, Kif1b, Vamp3, Nphp4, Actr3b, Maea, Nsd2, Pds5a, Wdfy3, ENSMUSG00000106492, Sppl3, Ift81,
Gm44574, AI480526, Pitpnm2, Gm37415, Glt1d1, Rabgef1, Alkbh4, Prkrip1, Gna12, Rac1, Zfp655, Hsph1, Glcci1, Met, Braf, Zfp775, Tra2a, Mindy4, Avl9, Lancl2, Eif2ak3, ENSMUSG00000079511, Ccdc142, Tia1, Hdac11,
Lrig1, Pdzrn3, Atg7, Vgll4, Plxnd1, Ankrd26, Cacna1c, Gm44124, C1rl, Gpr19, 2810454H06Rik, Gm43909, Zfp865, Gng8, Irf2bp1, Ppp1r37, Akt2, Map4k1, Eif3k, Zfp420, Zfp27, Mir7668, Dpy19l3, Nipa2, ENSMUSG00000087178,
Ankrd42, Gm37008, Usp35, Pold3, Eif3f, Itpripl2, Arhgap17, Zfp768, Rnf40, Cfap119, Bet1l, Ric8a, Tollip, Irs2, Naxd, Lamp1, Coprs, Vps36, Kat6a, Adam9, Tm2d2, Letm2, ENSMUSG00000043794, Pofut3, Slc7a2,
Cyp4v3, Rex1bd, Myo9b, Haus8, Zfp882, Zfp827, Trmt1, ENSMUSG00000110524, Nlrc5, ENSMUSG00000097194, Gm31224, Nae1, Thap11, Sntb2, Pdpr, Cdyl2, Gins2, ENSMUSG00000097773, Snai3, 2810013P06Rik, Cfap300, Tyk2, Yipf2, Timm29, Prkcsh,
Odad3, Prdm10, Ets1, Slc37a4, Gm5617, Rbm7, Gm47430, Sh3bgrl2, Ttk, Bckdhb, Gm36278, Ibtk, ENSMUSG00000103715, Cep162, Topbp1, Nudt16, Alas1, Gm33564, Rhoa, Tcta, Usp19, Wdr6, Abhd5, Tmem158, Ftsj1,
Med14, Gm14634, Usp9x, Ddx3x, Ikbkg, Rpl36a, Acsl4, Prps2, Pcmtd1, Arid5a, Actr1b, Eif5b, Txndc9, Agfg1, ENSMUSG00000093782, Dgkd, Atp2b4, Inava, Glrx2, Prrc2c, Pigm, Gm38293, Dusp10, 1700056E22Rik, Hlx,
Angel2, Cnksr3, Stx11, Ncoa7, Rnf217, Traf3ip2os1, Gcc2, Micu1, Unc5b, Rufy2, Med16, ENSMUSG00000095023, Rexo1, Nudt4, Rab3ip, Dyrk2, R3hdm2, Zbtb39, Timeless, Coq10a, Ogdh, H2az2, Hus1, Cobl, Psme4,
ENSMUSG00000085772, Snrnp25, Rhbdf1, Efcab9, Hs3st3b1, Kdm6bos, Kctd11, Mir6924, Gm12315, Pimreg, Ankfy1, Ddx52, Ints2, Mrps23, Tom1l1, Spag9, Psmd3, ENSMUSG00000085955, Thra, Vat1, Etv4, Grn, Strada, Ern1, Kcnj2,
Trim47, Tha1, Tepsin, Ndufaf8, Faap100, Ntsr2, Iah1, Sypl1, 4933406C10Rik, Snx13, Jkamp, Slc38a6, Riox1, Jdp2, Adck1, Gm5655, Begain, Dync2i1, Edaradd, Stard3nl, Gm42683, ENSMUSG00000100071, Edn1, Zfp169, ENSMUSG00000053181,
Fgd3, Bicd2, Sdha, Ccdc127, Tmem167, Xrcc4, Atg10, Il6st, Pelo, Vcl, Capn7, Ddhd1, Mir5131, ENSMUSG00000115100, Fbxo34, Il17d, Ska3, Mrpl57, Spata13, Zfp395, Dock5, Nudt18, Kbtbd7, Diaph3, Cplane1,
Slc1a3, Marchf6, Ntaq1, Tmem65, Ptp4a3, Mafa, Gm9568, Cbx6, Npcd, Cbx7, Sgsm3, Atxn10, Selenoo, Ncaph2, Pfkm, Asic1, Hmox2, Bfar, Pphln1-ps1, Gm26569, Dynlt2b, Iqcg, Rpl35a, Snx4, Zdhhc23,
3300005D01Rik, Tulp4, Dynlt1f, Mrpl18, Tcp1, Afdn, Sox8, Cerox1, Neu1, 9130008F23Rik, Gm20540, Khsrp, Rasgrp3, Socs5, Msh2, Mkx, ENSMUSG00000117356, Wac, ENSMUSG00000117505, Gprasp3, Npc1, Polr2d, Gm26533, Srp19, Hbegf,
Tmco6, Phax, Aldh7a1, Smim3, Gm50209, Atp9b, Cndp2, Ppp6r3, Clcf1, ENSMUSG00000117873, Kdm2a, Vegfb, Fth1, Tmem216, Gnaq, Ptar1, Tjp2, Rfx3, Plgrkt, Kif20b, Slc35g1, Pdlim1, Marveld1, Dnmbp, Smc3,
Meig1, Arhgap21, Gm13375, Ttf1, Med27, Lhx2, Itga6, Map3k20, Phf21a, Apip, Pdhx, Bub1b, Haus2, Lrrc57, Cdan1, Hypk, Ptpra, Cenpb, Pygb, Srxn1, Efcab8, Dsn1, Pltp, Mrps28, Actrt3,
Actl6a, Cetn4, Bbs12, Gm43439, Hspa4l, Rfxap, ENSMUSG00000106553, Ssr3, Lekr1, Ash1l, Dap3, Zfp687, Prune1, Ensa, Ca14, Plekho1, Amigo1, Camk2d, Hadh, Nsmaf, Osgin2, Usp45, Ankrd6, Mob3b, Galt,
Nipsnap3b, Ctnnal1, Rgs3, Whrn, Gm49890, Czib, Ipp, Mmachc, Smim12, Nkain1, Fam76a, Hmgcl, Usp48, Mad2l2, Per3, 9430015G10Rik, Plekhn1, Klhl7, Depdc5, Uvssa, ENSMUSG00000029089, Gm43837, Ugdh, Uchl1, Uchl1os,
ENSMUSG00000089809, Gm26692, ENSMUSG00000105421, Ulk1, Ttc28, Rpl6, Gm26205, Acad12, Atxn2, Diablo, Ccdc62, Rilpl1, Gm43034, Mrps17, Lamtor4, Zfp157, Rpa3, Umad1, Gm45062, Ndufa5, Calu, Trim24, Zfp777, Zfp746, Osbpl3,
Creb5, Abcg2, Cecr2, Ltbr, Ndufa3, Tsen34, Mboat7, Zfp110, Dhx34, ENSMUSG00000108671, Gsk3a, Fbxo17, Zfp82, Proser3, Zdhhc13, Pcsk6, Gm20684, AU020206, Mrps11, Mrpl46, Fanci, Tmem126b, Kctd21, Ndufc2, Dennd5a,
Far1, 4930583K01Rik, Lyrm1, Dcun1d3, Cog7, Gm44987, Dctn5, Palb2, Spns1, Cd2bp2, Zfp747, Inpp5f, Cd81, Stxbp2, 6820431F20Rik, Brf2, Saraf, Zfp964, Gab1, ENSMUSG00000109587, Rad23a, Cmtm3, Vps4a, Gm16208, Ist1,
Phlpp2, Gm17344, Mtss2, Cog4, Sf3b3, Gse1, Zcchc14, Cdk10, Arhgap42, 4930517E14Rik, Cbl, Pafah1b2, Dlat, Sik2, Rcn2, Tspan3, Rbpms2, Herc1, Cdc50a, 4930429F24Rik, Atp1b3, Aste1, Nek11, Ip6k1, 4930535L15Rik,
Ndufaf3, ENSMUSG00000103103, Mir191, Celsr3, Ubp1, Cnot10, 1110059G10Rik, Kif15, Rpl39, Mcts1, Elf4, ENSMUSG00000087365, Zfp275, Bcap31, Abcd1, Fam50a, G6pdx, Pja1, Diaph2, Rps6ka3, Adhfe1, Ube2w, Gm38342, Tpp2, Abi2,
Lancl1, Psmd1, Zcchc2, Gm7160, Steap3, Timm17a, Rnf2, 1700025G04Rik, Rc3h1, Pogk, ENSMUSG00000095752, Nuf2, Exo1, Trp53bp2, ENSMUSG00000073482, Bpnt1, Sertad4, Fbxo5, Adat2, Pex3, Pex7, Tbpl1, LOC139637970, Nt5dc1, Pofut2,
Gm10941, Plpp2, Adamtsl5, Sirt6, Cdk2, Ascc2, C1d, Etaa1, ENSMUSG00000086468, Rnf130, Epn2, Gm12309, Pld2, ENSMUSG00000072768, Camkk1, 4732414G09Rik, Rflnb, Nxn, Taf15, Med13, Trim25, Dgke, Lasp1, Gjd3, Top2a,
Klhl11, Stat5a, Gjc1, Map3k14, ENSMUSG00000078635, Arf2, Map3k3, ENSMUSG00000099125, Abca8b, Abca5, Gprc5c, Timp2, Oxld1, Ccdc137, Ahr, Gm48236, Nubpl, Dnaaf2, Trmt5, Hspa2, 4930426I24Rik, Eif2b2, Gm26839, Psmc1, Gm10432,
Setd3, ENSMUSG00000113361, Rcor1, Gm48079, Zfp184, Gm11280, Rpp40, Gm48746, Dtnbp1, Mylip, Caml, Txndc15, Gkap1, Cdc14b, Ap3b1, Gm9776, Serf1, ENSMUSG00000097022, Ankrd55, Gm10734, Ccdc66, Dad1, Gpc6, Uggt2, Gm16835,
Rap2a, Stk24, Adamts12, Npr3, Myo10, Ebag9, Exosc4, Lrrc14, Recql4, Ndufa6, 5031439G07Rik, Ppp6r2, Lmf2, C230037L18Rik, Itga5, Cdip1, Hic2, Gm49573, Ccdc50, Rabl3, Gtf2e1, Nsun3, Ets2, B230307C23Rik, ENSMUSG00000097874,
ENSMUSG00000023795, Synj2, Tcte2, Gm49936, Gm26885, Pdxk-ps, Daxx, BC051226, Hsd17b8, Ier3, Rrp36, Rab31, Cables1, Rnf125, Tpgs2, AW554918, Paip2, Gm50163, Hsd17b4, C330018D20Rik, Zfp532, Ptgr3, Ndufv1, Coro1b, ENSMUSG00000097233,
Zdhhc24, Snx32, Znhit2, ENSMUSG00000114220, Marchf5, Hhex, Gm38345, Tm9sf3, Lcor, Zdhhc16, Exosc1, Btrc, ENSMUSG00000114673, Cuedc2, Gpam, Bmi1, Traf2, Gpsm1, Rexo4, Gtf3c5, Cfap77, Setx, Dolpp1, Uck1, Stam2,
Rbms1, Phospho2, Cfap210, E030042O20Rik, Fkbp7, Ddb2, Fmn1, Chst14, Rad51, Chac1, Trp53bp1, Slc4a11, Rnf24, 6430550D23Rik, Rbl1, Zhx3, Trp53rka, Trp53rkb, Slco4a1, Plk4, Mfsd8, Gm2011, Foxo1, Nhlrc3, Proser1,
Nbea, Selenot, Nes, Flad1, S100a3, Mindy1, Mcl1, Dennd2c, Strip1, ENSMUSG00000078604, Cxxc4, Tspan5, Cryz, Tyw3, Pm20d2, Fancg, Anp32b, Fsd1l, Tmem38b, Snx30, Tut4, Cmpk1, Tmem69, Snip1, Gm12932,
Zmym1, Sdc3, Wdtc1, ENSMUSG00000101493, Tnfrsf1b, ENSMUSG00000084807, Plekhg5, Cfap74, Armc10, Fbxl13, Abcb8, Fndc4, Mrpl33, Evc2, Med28, Stim2, Klhl5, Ythdc1, Tgfbr3, Tchp, Psmd9, Bcl7a, Nipsnap2, Auts2, Ssc4d,
Lrwd1, Sh2b2, Ap1s1, Radil, Fam220a, Smim10l3, Wasf3, Ica1, Asb15, Zc3hc1, Lncpint, Cyren, Cycs, 5430402O13Rik, Ppm1k, Mgll, ENSMUSG00000097730, ENSMUSG00000088699, Vhl, P3h3, Mir7045, Smim10l1, Hebp1, Kmt5c, Gm24537,
Isoc2a, Zfp329, Psmc4, Supt5, Samd4b, Gm17077, ENSMUSG00000097750, Gpatch1, Emc10, Garin5a, Rras, Sergef, Uevld, 4833412C05Rik, Klhl25, Hikeshi, Trim3, Ndufab1, Bola2, Slx1b, Ifitm2, Gm45717, Hras, Lrrc56, Arglu1,
Irf2, Gm16675, Jund, Mpv17l2, Ccdc124, Unc13a, Gipc1, Mir8111, Syce2, Slc12a4, Chmp1a, Spata33, Sipa1l2, Shfl, S1pr2, Matcap2, Aplp2, Msantd2, ENSMUSG00000052143, Leo1, Nt5e, Tfdp2, Pxylp1, Gmppb, ENSMUSG00000092915,
Dlec1, Trak1, Sec22c, Zfp105, Wdr13, Cetn2, Nsdhl, Pdk3, Ercc6l, ENSMUSG00000098262, Alg13, Apex2, Hsd17b10, Txlng, Tceanc, Kcnq5, Il1r1, Hibch, Mob4, Raph1, Ctdsp1, Obsl1, Dis3l2, Gigyf2, Sh3bp4,
Erfe, Gin1, Ppip5k2, Phlpp1, Epb41l5, Gm38140, Tpr, Odr4, Arpc5, Stx6, Gm50452, Snord80, Snord78, Gm23212, ENSMUSG00000105780, Mgst3, ENSMUSG00000103367, Gm31728, Lin9, Cnih3, Mtarc2, Shprh, L3mbtl3, Amd1, Zbtb24,
Qrsl1, Rtn4ip1, Lims1, Ddit4, Kifbp, ENSMUSG00000105203, Sirt1, Derl3, Wdr18, Gna11, Zfp938, Abtb3, Nup37, Parpbp, Slc25a3, Amdhd1, Ccdc38, Tmcc3, Mtmr3, Nipsnap1, Nefh, Tmed4, Mpg, Sh3pxd2b, Tbc1d9b,
Mgat4b, Carinh, Mrpl22, Aldh3a2, Myh10, Slc16a13, Haspin, Mnt, Serpinf1, Gm12336, Cltc, Acsf2, Kat7, Gm11520, Plekhh3, Wnk4, Hexim2, Sphk1, Slc25a10, ENSMUSG00000086929, Dtnb, Crppa, ENSMUSG00000091007, Arl4a, Arl4aos,
Snx6, ENSMUSG00000099250, ENSMUSG00000105145, ENSMUSG00000105398, Pals1, Gm26796, Dlst, Btbd7, Dlk1, Ncapg2, D430020J02Rik, H4c3, Hfe, Serpinb6a, Gm47061, Tmem14c, Sptlc1, Cltb, B230219D22Rik, Gm17039, Gm28044, Zfp953, Cox7c, Fam151b, Scamp1,
F2r, Map1b, Gm26559, Cwc27, Srek1ip1, Mir1904, Emb, Gm17509, Cep15, Gm49355, Top2b, Rtraf, Mrps16, Gm26660, Bmpr1a, Ccser2, Cgrrf1, ENSMUSG00000061510, Tmem260, Oxa1l, Lrp10, ENSMUSG00000115767, Bin3, Rbm26, Laptm4b,
Stk3, Lrp12, Sack1h, Iqank1, Parp10, Scx, Kctd17, Card10, Kdelr3, Cby1, Fam227a, Apobec3, Gm29019, Cpped1, Ntan1, ENSMUSG00000099314, Cep20, Mzt2, Cebpd, Smpd4, Dgcr6, Zdhhc8, Lpp, P3h2, Ccdc14,
4932412D23Rik, Tfg, Cggbp1, Ifngr2, Sft2d1, 4930506C21Rik, Gm49987, ENSMUSG00000117488, Ggnbp1, Fance, Kctd20, ENSMUSG00000117080, Tap1, Psmb9, Plcl2, Hdgfl2, Tnfaip8l1, Nrtn, Yipf4, Cyp1b1, Dhx57, Morn2, Mtpap, Gm50063, Nrep,
Gm10549, Gm41693, Fchsd1, Sema6a, ENSMUSG00000117992, Gm20544, Ark2n, ENSMUSG00000056682, Scyl1, ENSMUSG00000098974, ENSMUSG00000098986, ENSMUSG00000043488, Spindoc, ENSMUSG00000099923, Zfta, Tmem179b, D030056L22Rik, Lipa, Cpeb3, Tbc1d12, Scd1, Trim8, Dusp5, Gm50394, ENSMUSG00000118099,
Usp6nl, ENSMUSG00000118578, Trdmt1, Commd3, Dpp7, Surf4, Coq4, Trub2, Stxbp1, Zbtb34, Mvb12b, Arpc5l, Acvr2a, Orc4, Mbd5, Arl5a, A430018G15Rik, Tanc1, Dlx2, Ift70a1, A930018P22Rik, Fam98b, Ctdspl2, Mageb3, Sord,
Blvra, Mavs, Gpcpd1, Tmx4, Plcb1, Kiz, Epb41l1, Mtcl2, Blcap, Tti1, Rprd1b, Stk4, Wfdc3, Rps21, Pkia, Ythdf3, Armc1, Zmat3, Ndufc1, Ift80, 6430573P05Rik, Iqgap3, Hcn3, Scamp3, Trim46,
Krtcap2, Pogz, Pde4dip, Gnai3, Ppa2, Gm43254, Odf2l, Nexn, Msh4, Trp53inp1, Manea, Nfx1, Ccin, Melk, Dcaf10, Tgfbr1, Erp44, Invs, E130308A19Rik, Inip, Caap1, Zyg11b, Nsun4, Hyi, Ppcs,
Zmynd12, Zfp69, Pou3f1, ENSMUSG00000098760, Meaf6, Map7d1, Zscan20, Rnf19b, Rpa2, Otud3, Dhrs3, Agtrap, Cenps, Phf13, Espn, Mxra8os, Slbp, ENSMUSG00000106834, Sh3bp2, Gm42555, Tbc1d19, Atp8a1, Gm5108, Tec, Igfbp7,
Atp5me, ENSMUSG00000118523, Coro1c, Fam222a, Fbxw8, Cux2, Setd1b, ENSMUSG00000087336, Sfswap, ENSMUSG00000104873, Mospd3, Pcolce, Cox19, Sem1, Tmem106b, D630045J12Rik, Zyx, Tax1bp1, Gm43966, Tcf7l1, ENSMUSG00000101655, Copg1, Hmces, Gm26636, Gm45218,
Gm45217, Sec13, Csgalnact2, Zfp9, Adipor2, Phc1, Tulp3, Gm26770, Zfp628, Sympk, ENSMUSG00000108854, Trappc6a, Bloc1s3, Egln2, Sptbn4, Zfp60, Gmfg, Actn4, Gramd1a, Gpi1, Pdcd5, Btbd1, Rab30, ENSMUSG00000074024, Capn5,
ENSMUSG00000110195, Orai3, Dhx32, Dock1, Fgf15, LTO1, Bc1, Gm7461, Gm6410, Arhgef7, Slc9d1, Dcun1d2, ENSMUSG00000107742, Polb, Plpp5, Ubxn8, Mtnr1a, Aga, Mfap3l, Lpar2, Homer3, ENSMUSG00000003812, Junb, Brd7, Pard6a,
Acd, Wwp2, ENSMUSG00000084808, Clmb, Tcf25, Pgbd5, Atg4d, Kank2, Zfp809, Hyls1, Pate2, Ddx6, Cep164, Alg9, Gm47175, Scamp5, Nptn, Smad6, Ciao2a, Rnf111, Ccpg1, Pierce2, Senp6, 9430037G07Rik, Pccb,
Tex264, Tmem115, Dag1, Lrrfip2, Eif1b, D830035M03Rik, Sacm1l, Ccdc22, Gm36995, Kdm6a, Ndufa1, Rnf113a1, Zfp280c, Slc25a14, Gk, Abcb7, Timm8a1, Sdhaf4, ENSMUSG00000102495, Fhl2, Gm15834, Idh1, Zfp142, Bcs1l, Tuba4a,
Dnajb2, Nckap5, Ppfia4, Zbtb41, 2810414N06Rik, Disp1, Lyplal1, Batf3, Rab32, Sgk1, Psap, Bicc1, Ipmk, Gm47992, Tmem259, Chst11, Slc41a2, Nr2c1, Atp2b1, Poc1b, Tmem19, ENSMUSG00000112627, Cpm, Ppm1h, Tspan31,
A730063M14Rik, Prim1, Stat2, Zpbp, Fancl, Fgf18, Ranbp17, Zfp354c, Zfp2, Zcchc10, Lrrc75a, Mmgt2, Zfp286, 9130213A22Rik, Cntrob, Trappc1, Dvl2, Spag7, Rpain, Nup88, Ssh2, Git1, Cdk5r1, Cdc6, Fkbp10,
Cnp, Plekhm1, Gosr2, C130046K22Rik, Cep95, Cdc42ep4, Cdr2l, H3f3b, Acox1, Ten1, Engase, Rptor, Sirt7, Mir6936, Metrnl, Ubxn2a, Trib2, Rrm2, Stxbp6, Ap4s1, Arhgap5, Mgat2, Rpl36al, Kcnk10, Rin3,
Pacs2, Dip2c, Lgals8, H2ac13, H2bc13, ENSMUSG00000105014, Uqcrfs1, Nqo2, Ripk1, Tubb2a, Prr7, Zfp708, Arb2a, Mast4, Ngly1, Rpl15, Nkiras1, Rft1, Sh3bp5, Tspan14, Lgals3, Eef1akmt1, 1700039M10Rik, Gm48449, Fndc3a,
Klf5, Ndfip2, Prkaa1, Dab2, ENSMUSG00000097232, ENSMUSG00000116289, 4933427E11Rik, Jrk, Zftraf1, Rbx1, Pnpla3, Mir6392, Prr5, Trmu, Gm49548, Sbf1, Gm49173, Senp1, ENSMUSG00000097150, Ccnt1, Fmnl3, Csrnp2, Spidr, Pi4ka, Arvcf,
Ephb3, Ppp1r2, Tbc1d23, Zfp654, Gabpa, Atp5pf, Cbr3, Snx9, Dynlt1b, ENSMUSG00000085705, Wdr27, 1600012H06Rik, Rgmb, Zfp598, Unkl, Ppil1, Gm50068, ENSMUSG00000117575, Cmtr1, Zfp871, ENSMUSG00000091968, Ddr1, Zfp57, Aars2, Tfeb,
Pot1b, Slc25a23, Washc1, Ttc39c, Egr1, Hars1, Hars2, BC037039, Rell2, Yipf5, Isoc1, Napg, Chmp1b, Gm50169, Smad4, Ier3ip1, ENSMUSG00000117732, Adnp2, Socs6, Ppp1ca, Fads1, Fam111a, Ppp1r3c, Kif11, Hoga1,
ENSMUSG00000117848, Armh3, 4930505N22Rik, Ablim1, Mcm10, Echdc3, Rsu1, Gm13270, Stkld1, Dnm1, Slc25a25, Cdk9, Mir2861, Mir3960, Tor2a, Zbtb6, Rif1, Bbs5, Madd, Alkbh3, Lgr4, Bmf, Disp2, Cep152, Napb,
Cnbd2, Scand1, Gm25129, Ralgapb, Dnttip1, Mir3091, Atp11b, Spart, Mir7011, Ssr2, Syt11, Gon4l, Gm53012, Slc39a1, S100a10, Cgn, Vangl1, Lrig2, Cyb561d1, Slc25a24, Gm19391, S1pr1, Gm9889, Arln, 4933405D12Rik,
Alpk1, Acadm, Ube2r2, Gba2, Rgp1, Zbtb5, 1700055D18Rik, Pakap, Nfib, Snapc3, Cdc20, Svbp, Slc9a1, Mir5122, E2f2, Iffo2, Ubiad1, Aurkaip1, Steap2, Dmtf1, Xrcc2, Emilin1, Nrbp1, Gm9970, Ywhah,
Ccng2, 1700016H13Rik, Dgkq, Tbx3, Ptpn11, Aldh2, Atp6v0a2, Sumf2, Phkg1, Mettl27, ENSMUSG00000106237, Zfp113, Ubl3, Klrg2, Hipk2, Zfp212, Zfp783, Lrrc61, Vopp1, Gprin3, Rab11fip5, Ccdc77, Pex26, Gm43969, Cmas,
Tm7sf3, Oscar, Ppp1r12c, Zscan18, Zfp324, Slc1a5, Mypop, Gm44698, Gm16174, Blvrb, Fbxo27, Fxyd5, Garre1, Lsm14a, ENSMUSG00000108732, Zfp175, Tmem86a, Gm45474, Nav2, Gas2, Tjp1, Ngrn, Efl1, Saxo2, Ccdc90b,
Numa1, Swap70, Setd1a, Fank1, Gm45785, Lig4, Xkr5, Pomk, Wrn, Mfhas1, Slc25a4, Dda1, Klf2, Smarca5, Asf1b, Wdr83, Wdr83os, Aktip, Plcg2, ENSMUSG00000059658, Cdc37, Cdon, Lingo1, Neil1, Snapc5,
Cyb5r4, Mras, Nckipsd, Uqcrc1, Myd88, Csrnp1, ENSMUSG00000111639, ENSMUSG00000110730, Plp2, Jade3, Phf6, Rps4x, Ftx, Atrx, Phf8, Ncoa2, Tram2, Fam135a, Gm37580, Myo1b, Akap19, Stk17b, Gmppa, B3gnt7, Gm28626,
ENSMUSG00000101328, Cops8, Cdk18, Gm29629, Kif21b, Gm15850, Mpc2, Dcaf6, Cenpf, ENSMUSG00000099208, Katna1, Ust, Epm2a, Tspyl1, Sgpl1, Lingo3, Rab21, ENSMUSG00000112301, Cnot2, Gm31593, Hmga2, Pip4k2c, Gdf11, Zmiz2, Usp34,
Ttc1, Gm2a, Atox1, Pld6, Prpsap2, Cd68, Tmem256, Nlk, AA465934, Ypel2, ENSMUSG00000088184, ENSMUSG00000098641, ENSMUSG00000104896, Dlx4, Copz2, Mir152, Mrpl10, Lrrc46, Arhgap23, Pgap3, Erbb2, Igfbp4, Cavin1, Coasy, Ramp2,
Mapt, Mrc2, Pitpnc1, Nherf1, Sphkos, Septin9, Dus1l, Tbcd, Kif3c, Dnmt3a, Mis18bp1, Actn1, S2bpcox16, Synj2bp, Gm17191, ENSMUSG00000091947, Map3k9, ENSMUSG00000113303, Wdr20, Wdr37, Gm48374, H2bc6, ENSMUSG00000080741, Bphl, Fam8a1,
Ippk, Faf2, Lman2, Platr25, ENSMUSG00000110393, Zfp759, Ssbp2, Nisch, Ttc5, Tm9sf1, Gm49747, Cbln3, Khnyn, Chmp7, Clybl, Tmtc4, Cpq, Osr2, Rnf19a, Mroh1, Zfp251, ENSMUSG00000116413, Syngr1, Naga, ENSMUSG00000075511,
Creld2, Alg12, Mapk11, Pou6f1, Gm49492, Mir1941, Zfp174, Socs1, Snap29, Ess2, Etv5, ENSMUSG00000087605, Wdr5b, Gramd1c, Rpl24, Gm28037, Filip1l, Mir99ahg, Eva1c, Get1, Gm6712, Ndufb10, Mrpl28, BC004004, ENSMUSG00000092512,
AA388235, Ptchd4, Runx2, Mrpl14, Tmem63b, Zfp119a, Hnrnpll, Gm18763, Kctd1, Garem1, Galnt1, Fam13b, Cdc23, Lmnb1, Synpo, Cxxc1, Lipg, Nfatc1, Gm50251, ENSMUSG00000086213, Zfyve27, Kazald1, Hps6, ENSMUSG00000086340, 4930426L09Rik,
Pip4k2a, Yme1l1, Mastl, Entpd2, Cacfd1, Dync2i2, St6galnac6, Ak1, Hspa5, Rabepk, Fmnl2, ENSMUSG00000084938, 4930555B11Rik, Fam171b, Ptprj, ENSMUSG00000099470, Ccdc9b, Gm28042, ENSMUSG00000087458, Jmjd7, Golm2, Gm14019, Shf, Slc30a4, Spef1,
Cdc25b, Smim26, Apmap, Bcl2l1, Gm25878, Spata2, ENSMUSG00000085914, Gm20431, Peds1, Mfn1, Bbs7, Slc7a11, Kpna4, Rapgef2, Map9, ENSMUSG00000074513, Etv3, Naxe, ENSMUSG00000078684, Efna1, Hax1, Gm19710, Ilf2, Sf3b4, Ddx20,
Synpo2, Lef1, Lef1os1, Ubxn2b, Pigo, Nr4a3, Ptpn3, Megf9, Mllt3, Gm12631, Ift74, Jun, Ccdc17, C530005A16Rik, Dynlt4, Btbd19, Ppt1, Pef1, Phactr4, Syf2, Sdhb, Pik3cd, Gpr157, Icmt, Mib2,
Agrn, Rundc3b, Crot, ENSMUSG00000099209, Gm37153, ENSMUSG00000088359, Tyms, Gm9924, Eif2b4, Snx17, Ift172, Stx18, Zfp518b, Adgra3, Gm42460, Fam114a1, Mir574, Tmem165, Exoc1, Dck, Lin54, ENSMUSG00000088742, Klhl8, Zfp326, Zfp932,
ENSMUSG00000097863, Ddx51, Noc4l, Gm57857, Hspb8, Plbd2, Gm42879, Arl6ip4, Cdk2ap1, Castor2, Gm15627, Gm42884, Serpine1, ENSMUSG00000105408, Agfg2, Iqce, Sdk1, BC030343, Flt3, Gm26597, Cav1, Lsm8, ENSMUSG00000106874, Kdm7a, Gm49041,
ENSMUSG00000092928, Fkbp9, Dok1, Eefsec, ENSMUSG00000107561, Zfp422, Pex5, Ndufa9, Stk38l, Kptn, Inafm1, Tmem160, Six5, Kcnn4, Phldb3, Rab4b, Mrps12, Sars2, Sipa1l3, E130208F15Rik, Cebpa, Gm45091, Zfp473, Ptov1, Ap2a1,
Fcgrt, Sphk2, Rpl18, Rgma, A730056A06Rik, Gm45222, Acer3, Gm23100, Psma1, Ccp110, Acadsb, Ikzf5, Ebf3, Sirt3, Psmd13, Pidd1, Abhd13, Gm45371, Eif4ebp1, Pcm1, Snx25, Gm15634, ENSMUSG00000110289, ENSMUSG00000109930, Palld,
ENSMUSG00000087408, Il15, Prkaca, Gadd45gip1, Adcy7, Cpne2, Cx3cl1, Csnk2a2, Ciao2b, Ripor1, Enkd1, 4933405L10Rik, Terf2, Mir7075, Mon1b, 1700030J22Rik, Zdhhc7, A130014A01Rik, Cox4i1, Emc8, Gm27021, ENSMUSG00000097812, Zfpm1, Drc4, Msantd4,
Cep126, Elof1, Bbs9, Rnf26, Gm26737, Gm49380, C2cd2l, Slc35f2, Snx33, Usp3, Gm10642, Tcf12, Hmgn3, Gm29054, Rpl29, Mapkapk3, Mon1a, Cmtm6, Mid1ip1, Stag2, Pabir2, F8a, Flna, ENSMUSG00000048709, Klhl15,
Tsc22d3, Sgk3, Smap1, Lman2l, Tgfbrap1, Ormdl1, Pms1, Gm28778, Ppil3, Nif3l1, Pard3b, ENSMUSG00000102140, ENSMUSG00000094050, Gm19582, Arl4c, Hes6, Dennd1b, Gm37045, Gorab, Atp1b1, Pbx1, B4galt3, Enah, Flvcr1, ENSMUSG00000097845,
Hhat, Akap12, Ptprk, Cep85l, Gm47641, Dip2a, Pcbp3, Ube2g2, Rps15, Elk3, Lta4h, Kitl, Gm30539, Smarcc2, Mir8105, Eif4enif1, Drg1, Grb10, Meis1, Trim7, Mapk9, Zfp354b, Slc22a21, Mfap3, Fam114a2,
Mrpl55, 2610507I01Rik, Rpl26, Vamp2, Tnfsf13, Gm16075, Tlcd3a, Trp53i13, Nufip2, Ksr1, Ggnbp2, Mks1, ENSMUSG00000089404, Psmc3ip, Arhgap27, Slc25a19, Mxra7, Pgs1, Itsn2, Gm3625, Atad2b, Nbas, Gm527, Six1, Tmem229b,
Galc, Gm47439, Vrk1, Ccnk, Evl, Traf3, 2810029C07Rik, Ppp1r13b, Zfp386, Akr1c14, Gli3, H2bc11, H2ac11, H3c8, Mboat1, Dusp22, 4930447K03Rik, Pxdc1, Bloc1s5, Gm47400, Tmem170b, Ror2, Tut7, ENSMUSG00000114354, Gas1,
Gm48488, Zfp595, Cep72, Gpr150, Tmem161b, A230107N01Rik, Aggf1, Ccdc125, Plk2, Plpp1, Flnb, Erc2, Tep1, Gm26782, Gm49256, Pabpn1, Thtpa, Ap1g2, Ppp2r2a, Stc1, ENSMUSG00000114833, Lpar6, Med4, Vwa8, Mir5130,
Kctd12, Dnajc21, Ywhaz, Grina, Kifc2, Gga1, Tab1, L3mbtl2, Phf21b, Tbc1d22a, Mapk12, ENSMUSG00000091050, Cacnb3, Arf3, ENSMUSG00000090500, Anks3, Dnaaf8, Dexi, Snx29, Bdh1, Gm15743, Pigz, Gm49731, Tmem39a, Cblb,
Cldnd1, Robo1, Il10rb, Lca5l, Gm53023, Chtf18, Rpusd1, Rgs11, ENSMUSG00000097305, Enpp4, Srf, Nfya, Tnfsf9, Gm11110, Pja2, Ndufv2, Mta3, Map3k8, 4833419F23Rik, Gm50096, Cdh2, B4galt6, Stard4, Spata24, Gm50318,
Pcdhgc3, Pggt1b, Gramd2b, Ndst1, Lman1, Ccbe1, Gm15958, Ark2c, Sf3b2, Gm50203, Taf6l, Cnnm1, Gm47936, Chuk, Nrarp, Tsc1, Fastkd1, Lnpk, ENSMUSG00000087205, Kbtbd4, Ndufs3, Arhgap1, Prdm11, Cd82, Serinc4,
ENSMUSG00000081219, Dnaaf9, Macrod2, Cst3, Nol4l, Ncoa6, Tgif2, Gm23201, ENSMUSG00000077698, Kcng1, Hey1, Skil, Ankrd50, ENSMUSG00000048916, Fbxw7, Slc25a44, ENSMUSG00000086389, Tpm3, S100a13, S100a1, Tdrkh, ENSMUSG00000097515, Gm42463, Lix1l, Pex11b,
Gm42957, Nudt17, ENSMUSG00000089916, Dennd2d, Gpsm2, Alg14, Gm43445, Chd7, Lyrm2, Grhpr, Ugcg, Dmac1, Bnc2, ENSMUSG00000054351, ENSMUSG00000085710, Cachd1, Txndc12, Lrrc41, Uqcrh, Lurap1, Urod, Hectd3, Plk3, ENSMUSG00000095676, Exo5,
Akirin1, Fhl3, 5730409E04Rik, Phc2, Dnajc8, Eya3, Ubxn11, Paqr7, Eloa, Kazn, ENSMUSG00000078494, Gm24381, Errfi1, 1700045H11Rik, Gm23405, Ptpn12, Rnf32, Krtcap3, Lrpap1, Rab28, Zcchc4, Cep135, Cenpc1, Cxcl1, Gm19619
